Organism: Homo sapiens
Source: DSigDB
Evidence: text mining of abstracts

Genes named with it (5):
- DDR2 (discoidin domain receptor tyrosine kinase 2): PMID 22296841, 22493554, 22187294, 24124703, 21545610
- ABCG2 (ATP binding cassette subfamily G member 2 (JR blood group)): PMID 21827411, 24588554, 21934030, 21321274, 21321274, 22711747
- CDT1 (chromatin licensing and DNA replication factor 1): PMID 20605686, 20605686, 23879790, 22274741, 22274741, 21958857
- PHETA1 (PH domain containing endocytic trafficking adaptor 1): PMID 21207966, 21918037, 21918037, 21540359, 21540359, 22293119
- CROT (carnitine O-octanoyltransferase): PMID 23597015, 22293119, 22446520, 24140606, 22767610

Compound: loperamide
